Organism: Homo sapiens
Source: Rat Genome Database disease ontology annotations (part 2 of 3)
Evidence codes: IAGP association of genotype and phenotype; IDA direct assay; IEP expression pattern; IMP mutant phenotype

Genes annotated directly, continued:
- TP73: susceptibility, IAGP PMID:30420492
- TPI1: IAGP from ClinVar PMID:25741868
- TRIO: IAGP from ClinVar; IAGP from ClinVar PMID:17576681
- TRIP11: IAGP from ClinVar; IAGP from ClinVar PMID:25741868
- TRMU: IAGP from ClinVar; IAGP from ClinVar PMID:25741868
- TRPC6: IAGP from ClinVar PMID:28492532
- TRPV4: IAGP from ClinVar PMID:25741868
- TSC2 (TSC complex subunit 2): IAGP from ClinVar; IAGP from ClinVar PMID:21309039; IAGP from ClinVar PMID:25741868
- TSLIG3C: IAGP from ClinVar; IAGP from ClinVar PMID:28492532
- TTN: IAGP from ClinVar; IAGP from ClinVar PMID:23861362; IAGP from ClinVar PMID:24033266
- UBR4: IAGP from ClinVar; IAGP from ClinVar PMID:25741868
- UFD1 (ubiquitin recognition factor in ER associated degradation 1): IAGP from ClinVar PMID:28492532
- USP18 (ubiquitin specific peptidase 18): IAGP from ClinVar; IAGP from ClinVar PMID:25741868
- USP9X: IAGP from ClinVar; IAGP from ClinVar PMID:28492532
- UTP4: IAGP from ClinVar PMID:28492532
- VHL: IAGP from ClinVar PMID:17024664
- VPS13A: IAGP from ClinVar; IAGP from ClinVar PMID:25741868
- VPS13B: IAGP from ClinVar; IAGP from ClinVar PMID:16648375
- VPS35: IAGP from ClinVar; IAGP from ClinVar PMID:25741868
- VPS45: IAGP from ClinVar; IAGP from ClinVar PMID:25741868
- VWF: IAGP from ClinVar; IAGP from ClinVar PMID:17190853
- WDR36: IAGP from ClinVar; IAGP from ClinVar PMID:28492532
- WDR73: IAGP from ClinVar PMID:25741868
- WNK1: IAGP from ClinVar; IAGP from ClinVar PMID:25741868
- WNK4 (WNK lysine deficient protein kinase 4): IAGP from ClinVar PMID:25741868
- WRN: IAGP from ClinVar PMID:25741868
- XDH: IAGP from ClinVar; IAGP from ClinVar PMID:25741868
- XPC: IAGP from ClinVar; IAGP from ClinVar PMID:18414213
- XRCC1: IAGP from ClinVar; IAGP PMID:18851872
- ZAP70: IAGP from ClinVar PMID:28492532
- ZC3H4 (zinc finger CCCH-type containing 4): IAGP from ClinVar; IAGP from ClinVar PMID:25741868
- ZFHX3: IAGP from ClinVar; IEP PMID:11812077
- ZFYVE26: IAGP from ClinVar; IAGP from ClinVar PMID:25741868
- ZFYVE27 (zinc finger FYVE-type containing 27): IAGP from ClinVar; IAGP from ClinVar PMID:16826525
- ZNF469: IAGP from ClinVar; IAGP from ClinVar PMID:25741868

Genes annotated directly: IAGP from ClinVar (5963):
FKBP9, FERMT2, CHD9, DECR2, EIF3M, GNB5, TDRD6, NAPG, PCNA, ANKRD54, INPP5B, PPP3CB, STRADA, MMP21, RCBTB1, RAD51, PGPEP1, HEATR1, TOMM40, CCM2L, FBL, FOCAD, ACD, YBEY, HLA-DPA1,
ZNF829, CCDC170, MYO18A, ETV5, HEATR3, TDRD9, DDX19A, FOXF1, MYOM1, CNTROB, SYNJ2, SVEP1, TMEM100, WDR41, PPP1R12B, NEDD4, PCSK4, BBS2, HLA-DMA, CA6, EBNA1BP2, RAI14, GDA, LZIC, RIN2,
COL20A1, COMTD1, FLAD1, MAN2A2, HRG, CNOT8, NPAS1, SNRPD1, TIAL1, ASB11, ACSM1, IGSF3, CDC37, SERPINB5, AFDN, MTMR11, UBE4B, NCBP3, MYO1F, ADGRE5, GGCX, CYP2C9, KCTD15, SET, CSMD1,
SRSF11, ADGRG6, SDHAF4, TBPL1, WDR44, UBE2W, TUBGCP3, RFT1, SIGLEC11, CAMTA2, MACROH2A1, APLF, MEX3D, PSAT1, UHRF2, SPSB1, AARS1, CLEC19A, DAGLA, ZCCHC2, AMY2B, TSPAN3, ACOXL, GPX4, SPINDOC,
TGFBRAP1, EIF3B, UTP11, YTHDC2, MAP7D2, RAB1B, TTC13, SYT8, SEPTIN7, ARID4A, KPNA1, TKT, TECPR1, LINC00265, TOPBP1, VWA8, TIMM44, ZNF468, RNF150, RRP36, DCAF6, CNTNAP2, ROPN1L, PPAT, CTPS2,
TMEM234, ZFR, SAMM50, DAPK1, SLC30A5, HAPSTR1, LCA5, NIPAL2, SPATS2, ANKRD28, THBS1, DNAH9, TASOR2, CDK10, STARD9, SIN3A, GOLGA4, FOXO1, CMTM4, PRIM2, HMGA2, SIRT2, TESMIN, TNS4, PHB1,
ADGRG1, KCTD20, ITIH2, SYCP2L, ZNF572, PKN3, ACE, NOX4, ABHD11, POLDIP2, TMC5, RNF187, EBF4, ZNF77, AKR1B10, RBBP7, TRAPPC2L, CDKN3, ULK4, CMPK1, TCTN2, LIN9, RHCG, NRIP3, RB1CC1,
KANK1, PSMG3, MAST3, SEMA4A, MICALL1, PDE4DIP, DDX31, ARNT2, NFKB1, WDPCP, RAB34, RFC1, CPNE8, ATG2A, TCP11, B2M, COL15A1, NOL6, SLC2A11, TTI1, TOP1, LMNB1, PELI2, STEEP1, KRT4,
EP400, CALCOCO2, NMU, CPVL, BSDC1, ZSCAN5A, LARP1B, GGT7, RAD54L2, SLC1A5, FRY, NCK1, DCHS1, LZTR1, UBASH3A, ZNF615, CFAP46, EIF4E, ZNF12, ELOVL6, BEND7, PBXIP1, AHCTF1, LMF1, SERPINE1,
CLTRN, IARS1, ZIC2, OTUD6B, PLA2G4C, EFNA5, NPIPA5, PMPCA, PTGER2, CTNNB1, MAJIN, LMNA, AQP4, ZNF268, CLINT1, ZFPL1, FRZB, PRPSAP2, ZNF507, PARM1, TEX30, ZFPM1, TMOD4, MPHOSPH8, WDR88,
RELCH, RRM1, BCL9L, NDEL1, CIC, FASTK, DCXR, XAF1, PPP3CC, GRPR, GARRE1, RPL13, RRP15, LRGUK, USP24, CEACAM21, MYO5C, MS4A6A, TDRD12, SRCAP, ASCL2, L1CAM, HVCN1, ARMC10, TNRC6B,
ODF2L, TAMM41, LMO7, CGN, ALDH3B2, CGB2, CHMP7, FNDC5, EOGT, DEDD, HUWE1, RNF112, ARHGAP40, MKI67, LIMCH1, MNDA, FOXN3, B3GALT5, ZC3H12B, ENGASE, RNASEK-C17orf49, CASTOR1, ADGRA1, DCAF5, PRKCI,
FXYD4, KATNIP, RAB3A, PDGFRB, LRRC74B, LSR, MELK, ANKRD42, COQ3, UBL5, RAF1, DCTN4, C1orf122, VRK2, CENPK, CSNK1D, GYS1, ZNF805, SMAGP, SPTY2D1, PARP8, TNFRSF25, MEAF6, KRT8, LRRC1,
VAX2, PLCG2, MINDY3, NLRP1, MCUB, TRAPPC9, XK, KIF18A, MAT2B, ZW10, RCHY1, GGTLC1, DYNC1H1, AP5M1, AHCYL1, FBXO25, TMEM60, PCYT2, CASD1, SERPINB10, TRIM11, ARHGAP44, ADCY4, NOP58, TSPOAP1,
EFCAB13, PDLIM2, PARP1, MACROD2, KTN1, CIRBP, PHKA1, PIK3C2B, IL36R, TEX9, PTPRH, QKI, KCNK6, ZNF512, RAD18, KAT2A, ACOX1, ATG2B, VRK3, ATP2C2, ECH1, CALB1, LAMB4, TNFRSF10D, AFAP1,
SLC66A3, TTC27, ANKRD18A, MIER1, COL11A2, RPL28, EIF3D, IFI6, ANAPC5, ANXA2, ZC3H15, SBK1, MACROH2A2, CYB5R3, LINC00692, ANXA10, TEP1, PDK3, RANBP3, IL27RA, ZNF550, TMPO, GPATCH8, HSPA4L, IL23A,
APOO, ZNF282, UGCG, CNBD2, TBP, NLRP8, DDX50, GZF1, ATP1B2, KLK14, ZNF467, NT5DC2, ZNF793, TAX1BP1, PLD1, SGO2, IDH2, SMIM14, ZSWIM1, NDUFAF6, CR1L, NAXD, ADGRL3, HMGCR, NKD1,
TYK2, CLEC16A, MPHOSPH6, RNF19A, RSU1, FAM107B, FBXO39, ZFAT, VPS37C, ZNF41, LINC00479, SF1, ZNF746, PARP16, CCNE1, AOAH, INPP5A, PLIN4, COPS9, RANBP10, KIF13B, CRYBG2, KLHL1, ZBTB48, HSF1,
SQLE, PRKX, PROZ, ALG12, SYNGR2, MZT1, RAP1B, E2F3, PON3, RABL3, ARL6IP5, HS6ST2, TTPAL, TOM1L2, MRC2, EIF5A, TNKS, MUC20, IMP4, MCM8, DHDDS, AP1M1, PXN, FANCD2, SNCAIP,
SLC9A5, CRELD1, EXOSC3, DRC11, DGCR2, TRAM2, JAM2, SLC75A1, CD86, EBF1, TSFM, NDUFS4, PIK3AP1, SMG5, CAB39, DSCAM, SP140L, KRT83, A2ML1, ANKRD31, USP54, SRP9, HSP90AA1, MAGED1, RBPJ,
MYO5A, GTF3C1, COQ10B, THRB, SLC9A6, CCN3, PSTK, IGF1R, NGLY1, MLH1, SRRM2, PRRX2, SAP30BP, CIRSR, BLCAP, RCN1, CENPL, TULP4, NCOR1, CYRIA, PI4K2B, ARHGAP25, MIA3, ERGIC2, LEPROTL1,
ATP5IF1, PAN2, POU2AF1, MRPL21, PDE8B, GALNT18, FBXL4, SLC11A1, FNIP1, NUP155, HLA-DRB1, LRRCC1, LRRC2, ZSWIM6, MAP3K11, PPP2R5B, PRIMA1, CREBBP, SEMG1, GRHL3, SEC22A, LRWD1, FAM111A, PLXNA4, SETX,
ZNF296, ZNF646, GOSR1, COPS7A, KLKB1, FHAD1, TMEM40, TRERF1, GFOD2, TMEM26, RFX2, WDFY1, DNAH14, CCDC154, ATXN3, EXOSC1, KCTD16, ACADM, IDNK, KAT6A, CDV3, DOCK3, SYNE3, TTC28, SIPA1L1,
LASP1, GGT1, SEPTIN8, DNAJC19, RUFY3, CLMB, AIM2, SFTA3, STAT1, CD83, ITGAD, BSPRY, SLC4A9, CWC15, ZNF587, GNG7, DTNBP1, FANCI, ERC1, TBCCD1, SENP6, KANSL2, MEST, MIGA1, DPY19L3,
STK36, CYB5R2, STAG3L5P-PVRIG2P-PILRB, RAI1, OTULINL, RABL6, SLC6A7, PIK3CG, DOCK10, CAMSAP1, NRF1, PTPN4, TMEM45A, MORN5, EXOSC8, CELSR3, LINC02610, GTPBP4, CAPN12, ZDHHC11, CDKN2B-AS1, COQ4, FLT3, DOCK11, SLC24A2,
GCFC2, DAP3, PLCG1, NELFCD, CFAP263, SAMD12, RNF168, ZNF17, NDRG2, EML1, ZNF773, TAF1B, DRC7, ART1, SLC6A17, ZBTB41, UBR2, XCL1, SENP5, ATG7, POSTN, TUBA1B, VPS54, ZFTA, EZH1,
GREP1, LRRC8B, CSRNP2, COG6, DNAJC8, ATAD3B, ARNT, LINC03122, STK25, FEM1C, WDR43, HDGFL2, GEN1, SGSM1, PSENEN, MAP1S, DMXL1, SLC12A8, RRP8, FHDC1, NRDE2, MYH10, UBR1, POPDC2, PIGS,
SPIRE1, HMGB3, INPP5K, LMNB2, DDX3X, WDR18, CMC1, CCDC134, CPLANE2, NCKAP5L, GRAMD1A, PPP1R14B, BPTF, WASHC2C, CASK, BIN2, RRP7A, NOP9, TBC1D19, PLA2G15, DCK, ACP5, CDYL2, TXNDC11, MECOM,
SPAG4, SOX6, TNFRSF14, LILRB3, PIK3CB, MBOAT2, NDUFS8, CRTAM, SNX17, HUNK, TMEM201, POLRMT, RALGAPA2, PSMD4, COL17A1, DGLUCY, SNIP1, BRF1, TBX19, SPDEF, ATP8B3, TRIP4, SCARB2, GNL3, AKR1E2,
FLVCR2, SLC22A23, IRF1, PLEKHA6, AP1B1, DKK3, MYOM3, DCTD, MMADHC, NCAPH2, CACNA1E, CAPSL, NOP14, C15orf40, CELA3B, BIRC3, CYTH4, LRP2, DCBLD1, DGAT1, CAPRIN1, SLC38A10, CDC23, PADI2, UBE2K,
HTR3B, APPBP2, GGPS1, SCN3A, SUSD4, RABL2B, BRWD1, SMURF1, WFS1, TEX11, TSPAN14, IFI44L, HSD17B7, MBOAT1, GNPDA2, MST1, IKBKB, ABLIM3, AFDN-DT, L3MBTL4, ACOX3, ARHGAP28, PDK2, HPSE, LTK,
AKR1B1, CENPE, GALNTL6, VTI1A, AASDHPPT, MIR17HG, FBF1, IL4I1, PIH1D2, PRXL2B, ANKRD13A, PLEKHM2, WDR26, ILF2, IVD, KIF3C, SEZ6L, FKTN, ATRNL1, FAM114A2, MPDZ, PMVK, MINDY1, ATXN7, GZMK,
CXXC4, SLC44A5, ARSA, OBSL1, EPB41L1, LIAS, AP3M1, GPR78, KIF4A, ADGRD1, ATAD2B, ATAD2, SNRPC, TOGARAM1, PSMD12, VSX1, EXOC5, ITGB1BP1, SELENOT, CAND1, THNSL2, THRAP3, SEC14L1, SSH1, SECISBP2,
LIPT2, LINC00426, SMYD4, UBXN8, CD1E, SLC9C1, SARS1, RBM11, R3HDM2, DSG3, PFKFB3, LAYN, ACSL4, SAE1, GIN1, NUDCD1, RPL10A, RIC8B, KLC2, CES3, IWS1, MED17, PAK2, LCOR, NUDT14,
SMG1, USP46, RSBN1L, CTRC, PSME3, LMBR1, LMO4, KRT23, DENND1B, RAP1GAP2, EXOC2, SCPEP1, FAM227A, STT3B, RNF38, ELP4, TCF7L2, TTI2, HYCC1, SFSWAP, AZIN2, PPIP5K2, KMT2B, LRP1, KIF11,
EXOC4, FGR, ASH2L, MLF1, SMARCA5, ENTPD8, TUT7, SNAP47, SLA2, TPTE, TMEM161A, SLC25A23, PAN3, NUDT13, NDOR1, PER1, PAPOLA, TRAPPC10, MAPRE2, FANCM, SNTG2, PPIL6, NEMP2, LYRM7, AVIL,
HDAC10, AC138649.1, VSIG10L, NSD3, CFAP92, DAPK2, NEDD4L, CCSER1, MCL1, CABLES2, PKN2, CHL1, WDR13, YBX1, VAV2, RNF121, NOSTRIN, RAPGEF3, DDX27, SHISA7, BAMBI, CYB5B, DYTN, TLE4, HLA-F-AS1,
MARCHF10, ASTN2, CD99, USP25, ILDR2, MTREX, ODF2, PHLDB3, TUBAL3, AAGAB, ALOXE3, SLC12A6, WDR48, SCN1B, EXOSC5, ZNF518A, MCOLN2, MREG, ATG9B, TP53, RABGAP1L, GNG2, FOXJ3, GOLGA3, ZNF316,
ADGRL4, TUBGCP6, EHBP1L1, SLC7A5, U2SURP, COBLL1, ANGPT1, DUOX1, SAXO4, HACE1, B3GALNT2, DENND4B, AQR, CCL18, ESCO1, CASZ1, OSBPL6, PLOD2, SMARCD2, GPHRA, MOB3A, OLFML3, ACCS, DYNC2H1, PPL,
SLC46A3, STAM2, MAP4K3, FCRL1, SUPT5H, ALOX15B, TDRD1, UGGT2, NPC1L1, KIR3DL2, SNRNP70, MRAS, ADCY9, SLC6A4, ABCA10, LYN, GRIP1, SULT1A1, CDK7, OXA1L, MUC21, PJA2, CANX, ADAMTS3, MRM1,
BLTP2, SEC61B, CHST9, MTAP, AMZ1, ADPGK, ADCY6, CALU, PRRC2C, CCDC30, METTL23, NCOA1, PLA2G7, HECTD4, TUBD1, PDXK, SFXN5, PCCA, SGSM2, CETN2, TTC3, ENTPD2, C8orf58, MRPS18B, SHQ1,
RPS6KA2, BARD1, ADAMTS15, SPECC1, DOCK6, GBA1, PGM2L1, CCAR1, TNFRSF21, MYO6, C2orf42, NMD3, DLL3, ZNF766, HLA-E, SLC19A2, CASP14, EED, RTP4, GGA3, OTUD7B, RARS2, RRP12, RBM34, KLRG2,
PAFAH1B1, CDK5RAP3, PICK1, DAP, EOLA2-DT, SNRPB2, PROK2, GATAD2B, EEF1G, PREX2, LINC01239, COPS6, RFX8, GET3, PHF10, RFXANK, MFAP4, TCERG1L, ZNF436, ASMT, DNAJC10, EMB, HSPH1, HLA-DRB5, PLCB4,
TCIRG1, ARVCF, TMF1, TUBGCP5, PATL2, PHF6, USP34, SPATS2L, RREB1, CLCA2, FBN2, CPEB3, OLR1, MIIP, SLC25A34, PLPBP, IARS2, RRP9, CCDC28A, USP22, UHMK1, SWT1, AIDA, BTN3A3, SLC71A2,
IL17RC, HSF2, ZC3HC1, PPY, CASP4, ATP6V0A2, LONP1, RAB14, OTOP2, NUP210, CARM1, USO1, NFKBID, SLC22A15, PPP6R3, HAL, PARPBP, ARHGEF33, SPRED3, YBX3, TPRG1L, CUEDC1, PHF21B, PWP2, PFAS,
CPED1, DIMT1, CSPP1, SMC3, TENM2, CAPZA1, OPRM1, TBL1X, NCKIPSD, LRRC49, ITIH4, CREBL2, B4GALT1, DAB2IP, SCMH1, ERBB3, MROH1, HECTD1, SLC7A11, MB21D2, MARF1, PGM2, CLNS1A, BZW2, TMC1,
STKLD1, EIF2AK1, CDCP1, SMOC1, C1QTNF12, ALKBH3-AS1, GTF3C6, SLC16A1, NPM3, PTP4A2, CALR, SIPA1L2, BAZ1B, FAM241A, MAPK8IP2, INSR, DBR1, RABEP1, JAKMIP1, NOP53, SLC35B4, SLC25A36, THYN1, SPAG9, UBE2Q2,
IRX6, ZNF366, PRR14, BCO2, PPIL2, KBTBD2, MED14, ZFP57, EGFR, URB1, METTL1, MYOCD, WDR4, GLB1L2, SPATA20, KCNMB4, ST3GAL1, CRPPA, ZGRF1, MYO1D, UBA6, TOX2, GGCT, SHISA5, EIF3L,
PLA2R1, SENP1, PTPRB, ADSL, RECQL, KCNH2, ERAP1, RASEF, SEC23A, CKAP5, CCDC63, RPS6KA4, DYNC1LI2, RAB42, TUBA1A, KSR1, SLC23A2, SYTL5, UTP25, SLC39A14, WNK2, CLNK, C1orf50, MGRN1, BAIAP2,
ZNF581, HAUS6, KALRN, SLTM, PAICS, EXOC6, SAP30, BLK, DBN1, PLAGL1, TUSC2, ZNF792, CEP152, SYNE2, CNTLN, ATP9B, ASMTL, ZDHHC3, PINX1, DLGAP5, PYM1, CPA6, MRGBP, GLUL, RPL27A,
FCF1, PER2, SRPX, OSBPL1A, SLC25A17, TMEM144, PSMA7, FRA10AC1, ABCC3, SLC4A4, RRAS2, WSCD1, BCO1, SOX17, ROCK1, CBLB, CRTC1, ANKFY1, PALM, ZBTB40, HMMR, PPM1F, RAB23, EPB41L4B, TTLL5,
HRH3, FAAH2, TRAPPC11, IMPDH1, SNAI1, TLK1, U2AF2, NECAB1, IL13RA1, MED23, SCAMP4, CLCN3, RAB3GAP2, PDCD4, XIRP1, SLC38A9, PES1, EIF4G3, SHANK3, NTN1, USP33, MCC, ANP32B, TRRAP, GRHL1,
HAP1, NBPF1, DBF4, FAM162A, SCCPDH, UBE4A, HGS, PRRT4, DCAF17, FASTKD2, SHC4, LRRC56, NUP133, CFH, TMIE, AKAP8L, DNAJC7, CYP26B1, ARHGAP45, BORA, PRMT5, RBMS2, CCDC61, CBX1, ADGRE2,
ANKRD52, NARS2, TRA2A, PLVAP, MCAM, CD48, CAND2, FNDC3A, EXOC3, PARVG, SEMA4F, IRAK1, KAT14, ITSN1, ACTR3, YJEFN3, SND1, KCNT1, PDCD11, GRAMD2B, LRP12, ECPAS, TMEM8B, TIMM17A, ARHGAP15,
NMT2, ERAL1, KHDRBS1, SIRT1, CPNE1, KANK3, QRSL1, ARMC1, CAPN2, CCL28, PTPN23, SLC50A1, TMPRSS13, DDX42, E2F2, AURKA, SUMO1, MGLL, HAS3, BICRA, ECT2, ENSA, MT-ND4, TFCP2, NINJ2,
PSMG1, NCAM2, C7orf57, MIRLET7BHG, TSNARE1, SETD1B, PRKCQ-AS1, WDR62, GLYR1, BLVRB, ABCA7, ZNF554, CHMP1A, PRTFDC1, AFF4, HEPHL1, SUDS3, GOLIM4, ABCC4, TRPV3, PPHLN1, GAPVD1, NT5C3B, TPM3, DCP2,
SERPINB7, CTF1, FGFR1OP2, ANKRD36, ITM2C, ITIH3, MLPH, ERMAP, FAM193A, RNH1, STEAP2, REV3L, TRAPPC1, TMEM245, TMEM63A, CXCL3, BLMH, SMPDL3A, OC90, ADCY1, EVL, NUP107, SLK, APOBEC3D, CHCHD10,
COPE, MAPDA, XYLT2, NEBL, ARHGEF16, FGF11, MECP2, REX1BD, ARHGEF10, CCDC186, CTDSPL2, CAPN10, PSRC1, DGKD, PKD1L3, RNF213, JMJD1C, KANSL1, TMC4, MIR22HG, TMEM71, POLD2, UBR5, RIMKLB, CAP1,
ZNF561, MARK4, GPR161, ERVK13-1, HEATR6, ATP6V1H, SON, ACSL5, SOBP, TTC21B, RRBP1, NAA40, TTLL12, XIST, PBX4, DENND5B, NUP54, CCT6A, RXRB, PANK2, SCD5, MLX, CHIC2, ST7L, FUCA1,
ZNF514, IFI44, CAPN11, VMP1, EMC4, HPD, GABRR1, GUK1, PKD2L2, SIDT1, ZFYVE16, TRAM1, LDB2, FASTKD1, RPL36, ATP1A3, CAMK2D, MYO15B, PPIF, COX7A2, AGXT, NDUFA12, RABGGTA, MAPK14, DEPDC1B,
TUFT1, UPK3A, AFG1L, RETSAT, ANXA6, CREB3L2, NOC2L, SLC35D4, FAM174A, IL20, CES4A, TXNL1, TSHZ2, B3GALT5-AS1, PCNX2, CD28, PSEN1, PPFIA4, DGAT2, THBS2, MYO16, BOD1, GTF3C2, INTS3, GTPBP10,
KLHL3, SIRT5, MN1, ARL9, NCAPH, IMPA2, ATP2B1, LSM14A, BTN2A1, CR1, TRPT1, DND1, ABCA12, LINC00518, CBR4, KIFC1, CENPX, GSDMB, TCF4, IST1, TRUB1, SRP54, CYP4X1, SLIT2, VIPR2,
CDK11B, HCN3, EIF5B, PADI1, MRPL54, MTG2, USP3, CACNA1H, GPBP1L1, C9orf43, GHR, PRRC2A, SLC4A3, CCNYL1, TRDMT1, DOLPP1, PPP6R2, PPIE, ARHGAP42, PUS7, PCF11, EXOC3L1, TNPO3, MTX2, POLA2,
ZNF223, TTC5, CA10, VPS52, ARLN, BACH2, ZNF592, RUSF1, NUP85, PAIP1, THOC1, SLC36A4, NR2C1, HNMT, HARBI1, PCSK6, SCML2, SRGAP3, LMBR1L, CCDC25, KATNBL1, REPS1, NSUN6, SOX5, USP10,
STX8, TUSC3, AKAP1, LRRK1, CHD4, STXBP3, NEXMIF, PPP2R5E, MOV10, ARHGEF18, HTATSF1, ORC2, BLTP3B, MACO1, INTS14, KNTC1, RC3H1, GALNT2, UBL7, HIPK3, TRUB2, CCZ1, FCHO2, C17orf58, ZNF658,
MARCHF6, SMU1, NIT2, PAX6, WDR49, EXD3, UACA, LAMTOR4, STRBP, CAB39L, COPB2, CERCAM, CASP8, RAB11FIP4, RGSL1, ST6GALNAC1, TTC19, USPL1, PHC1, ZNF678, SLAIN1, ATE1, CYP39A1, ANKRD13D, NUDT5,
IPO8, ARHGAP5, RBM22, CENPM, SLC14A1, LIPN, SERINC3, HROB, EFCAB6, NOC4L, BTN3A1, ESR1, PLCB3, PRP4K, MTA1, RPLP0, ZC3H6, CTDP1, TUBB1, PPP2R5D, ADCY3, ZNF235, TNPO2, NELFB, LENG8,
AKAP9, SKAP2, GFPT2, NUDT7, ATF2, SPAST, TYSND1, VAMP2, RCBTB2, NLRP7, LRRFIP2, HDAC2, BCL3, OSGIN2, PSMD6, MYBL2, PIP4K2A, SLC26A9, SLF2, SNHG1, SGPL1, IL17RB, F3, KIAA1328, GPATCH1,
KARS1, MCOLN1, SPMAP2, GDPD1, CHMP4B, FKBP15, ROBO1, CHMP5, RICTOR, PSMA4, PACSIN3, NEO1, C6orf89, TARS3, ZUP1, TMPRSS12, IGF2BP1, DGCR8, PARP3, PM20D2, CHCHD3, GAN, DEUP1, FLII, OSBPL10,
MTA2, COL7A1, RNF157, NAE1, TIAM1, SCRN1, MAP3K14, FRRS1, POLE2, DNAH2, UTRN, PDE6B, GPN1, BEND2, RMND5A, PRADC1, PICALM, DMAC2, NAPRT, SLC15A4, KRABD3, RAP2A, MAGI1, DPP9, CSTF2,
NECTIN4, THSD1, EIF4E3, ULK1, EPS15, BCORL1, CD58, PELI1, SNHG9, TTC21A, TLL2, NCOA5, NOL9, PDCD10, TXNDC15, P4HA2, DENND6B, UBE3C, LAT2, ME2, RNF123, SAFB, GALNT9, RNPS1, KIF9,
CACNA1G, PAGE2B, SMARCD3, TRIM33, DDX60L, PLXNB3, HNRNPL, IGSF21, RUSC1, TOR1B, CNOT2, TRIM41, CYFIP1, STN1, RWDD1, PLPPR2, TMEM52B, HEYL, CCDC9, MYC, CTBP2, DNMT3A, RNF207, FHOD3, CHD1,
ALG13, CAP2, DROSHA, HABP4, CD7, MPZL1, TRAM2-AS1, ZNF683, NALF1, KGD4, KCNK15, HERC2, PSMF1, RNF122, REV1, STAT6, CDC14A, MMP15, SMC6, RGS3, RASGRF1, IKBIP, HMGN2, LAMC3, ZNF546,
TRMT11, GATC, AP3S1, BDP1, ETFB, DDX39A, AC097374.1, PTGR2, HEATR5B, AFF1, DHDH, TSPAN7, PLEKHS1, KIF1B, EZR, PRPF4, XPO7, SCN11A, PAPPA2, ATXN7L1, UGP2, BUD13, GDAP2, ADARB1, ZNF609,
CATSPERG, SLFN13, KCMF1, PAM, RAD51B, E2F6, ZNF737, PROM1, ZNF420, TFB2M, XPO1, HDHD5, GRAMD2A, PSAP, ZDHHC21, SPEF2, ACTR6, SLC9A2, MAGI3, ELF3, GPATCH4, UPRT, PDE2A, GLYATL2, QTGAL,
BTF3L4, POM121, ZNF563, DUOXA1, RBM44, RPL10, ZMIZ1-AS1, BCR, TLE1, CFAP68, CSF1, CRISP3, EFNA2, RBMS3, GPR156, USP38, OPA1, MMEL1, ZMYND8, MYH3, ZNF839, GRN, LTV1, PPEF1, PRPF40A,
STAG2, NUDT22, MMD2, GMPR, CNKSR2, PARL, FOXRED1, NDUFA6, CTSF, RBM7, ASAP3, FAU, TMEM240, DGKZ, SLC18B1, LMBRD2, FOLH1, PPWD1, FAM234A, SUCLA2, FRS3, UQCRC1, CNOT1, HGFAC, BTAF1,
SAMD4B, ZNF669, ARFIP1, ZNHIT6, PMM2, CAMK2G, APOBEC3F, TMEM59, CUL1, RPS6KA3, PTPA, ZNF318, ANKRD50, PA2G4, IL34, CCN4, GPAT4, DENND4A, FN1, PKM, LMBRD1, PPP1R9A, TNFSF9, EPHB2, ECI1,
PROM2, KRT76, JAG1, VPS13D, CEP85L, NCOA3, GFM1, CTSG, SKIC8, SDR42E1, AP2A2, ACAN, WDR27, KCNH8, NECAP2, PLB1, RALBP1, SMIM35, DDOST, LINC00923, ZNF534, TMTC1, TADA3, STAG1, CPA4,
ARHGEF39, CEP192, GPR137B, GDI2, PARP2, GTF2IRD1, DCBLD2, AGAP1, GNAI1, PRELID1, KLHL22, LMAN1L, HSH2D, ATF7IP2, CCDC88A, BMAL1, ZDHHC13, MGAT4A, CLTB, RPS6KB2, SLC43A2, NEK2, GARIN5A, MIPEP, CNOT11,
GCA, ADAMTSL1, NCKAP5, CRB3, ABI3, TRPA1, TEX261, RBM19, EYA3, POLA1, ELAPOR1, ARHGAP4, KRT84, DHX34, ABHD10, XAB2, CENATAC, IFT20, UVRAG, RPN1, MLLT1, LPXN, CLCN2, NHLRC2, MAP3K3,
NIN, CLIC1, UPP1, PLEKHH2, TMC7, UQCRQ, IL1RAP, TRPM6, MYO7B, TRABD, ZNF155, SCIN, MLC1, THAP5, UBIAD1, CACNA2D3, CFAP69, CHRDL2, ZNF415, ILDR1, DRC4, C1QTNF9, TMCO1, SLC9D1, HSDL1,
MSX2, DCUN1D4, ANO4, TENM3, ELAPOR2, RALGPS2, IQCN, SERPINB3, SYCP3, HBP1, INSIG2, LDLRAD3, MYL6, CENPQ, ZNF365, COPS3, CDT1, FEZ1, TMEM127, PAXBP1, GOPC, TGOLN2, NAAA, C1orf87, EXTL2,
SLC24A3, EDA2R, SHPRH, SHKBP1, STAC, PDCD2L, LDHB, ENTPD4, EPN2, MARK2, ZC3H18, COL6A6, FCHO1, TMOD3, CIAO2B, SNX9, SCLT1, RPL3, LRRC45, ANKRD27, CATSPERQ, C7, TMEM219, CDS1, ZNF253,
RMND1, DNTTIP1, WDR81, SETDB1, FARP1, CASP9, HSPB8, SLC12A3, TJP3, ZNF273, RAP1GDS1, CD9, HOOK2, TBC1D10A, FBRSL1, ZNF157, RASGEF1A, RFX3, ZBTB21, RPL38, SEC14L2, DOCK2, FRMD4A, LRP1B, DVL1,
SRSF10, SPSB2, WWC2, CDC27, SLC6A14, HDX, TMX3, PITHD1, PTPN7, DDX46, PLAT, NRG2, RPA3, CEP97, KIF16B, TRPM2, YIPF1, DDX11, DEPDC1, CELF1, VEGFA, MRPL48, PRRC1, NR6A1, RAB9B,
SOHLH1, MIR9-1HG, STRAP, SPON2, SYNCRIP, CTSZ, BID, NUF2, KMT5C, SIX1, ZNF525, P2RY2, LRSAM1, COL5A1, LCE5A, SMYD5, SH3PXD2B, SLX9, WNT5A, ABCC6, USP13, MYSM1, INO80, B4GALT7, DDX17,
ATL2, PRKCA, PFKP, DOT1L, TPRA1, ST3GAL4, INPP1, ZDHHC5, SLC49A4, LACTB, DNAJB1, DGKI, DOK3, BCAR4, ARHGAP12, XRN2, C1orf198, PDE4C, CYLD, SETD3, HLTF, CIB2, ANXA5, MTMR2, A3GALT2,
CCDC117, LGALS3BP, USP37, PLEKHA1, NUSAP1, ADGRF4, B4GALT5, OGFOD1, VDR, SEMA3F, GAK, CRELD2, ODAD2, CYP4F22, SETD4, EXOSC2, EIF3F, FGD6, GNAI3, SLC36A2, GPS2, PKMYT1, KL, FZD6, DYNC2I1,
MRRF, BIRC6, MAST4, SREBF1, OSBPL8, SLC12A1, CLPTM1L, RARB, GUSB, TNKS2, MIDEAS, TCF25, JPH2, NCOA6, HAGH, ATP2A3, SNRNP25, ATP6AP1, IGSF9, ADGRL2, CYB5R1, OST4, SLC27A6, LINC00924, BPNT2,
THOC2, SPRING1, DAZAP1, NAA15, APLN, PIP4K2B, CCDC40, BRIP1, FAM177A1, SYTL1, AKT2, ZNF569, GASK1B, SFTPD, DOCK9, AP1S1, EMC7, TBC1D1, FXYD5, COL16A1, TMLHE, EPS8, CLK4, WASHC5, SRBD1,
ASTN1, HARS1, SEC61A2, BMPER, SLC67A1, CAPS, TTC17, GLRX3, ELMO3, FMNL2, SLC26A4, CFAP52, SRPRB, ENO1, LEF1, PTPRM, RAB37, ENOX2, DCUN1D2, MGA, HMGXB4, DNAH10, SRCIN1, SELP, KIF3A,
PCNX3, APOL5, MCOLN3, LRIG2, TPM4, MAVS, PCGF1, PVALEF, MEGF6, TMEM116, PDE11A, RALY, ADAMTS19, TIPIN, BCS1L, RPGR, ORC6, NOLC1, PDE4A, NMRAL1, EEF1B2, NGB, ATAD5, GLT1D1, PLEKHA4,
MFN1, ZKSCAN2, LRP6, STC2, NUPR1, ANKRD46, MRE11, APH1A, PRNT, DENND5A, SDCCAG8, ST8SIA4, KCNC4, GALNT14, MAP3K7, NKAPD1, EFNB2, SESN2, CIAO3, DIAPH3, HEXB, PLEKHA7, SARDH, SSTR5, FGL1,
GIGYF1, CWC25, GALK2, CAMSAP2, ANTXR2, HES2, ZNF727, AP4E1, PANK3, GTF2B, RYR3, PCNT, CST8, BAG6, UPF2, REXO1, MMS19, PDZD11, RPS23, MAMDC4, TMEM268, AGPAT3, PRPF8, ZBTB3, DCLRE1A,
NCALD, POLR2E, TRIM49C, HOXA11, ZMIZ1, BMP1, FREM1, DYRK1B, ZIC5, CACFD1, FKBP7, COMP, RAD21, SLC16A3, INTS8, TTK, PAMR1, RGS14, TYRO3, METAP1, MTARC1, ADTRP, PPM1B, IFT56, POLN,
CHRNA10, BLTP3A, VPS53, GALNT11, CASKIN2, FOXJ1, GMPPB, DDX12B, GNA15, CSNK1G1, SLMAP, TMEM120B, IPO4, PAPSS1, CDON, CTCF, MYLK4, RIF1, RABGAP1, PEX13, GUCA1C, CEP78, ATF7IP, SLC13A3, NELL1,
CPD, GPR158, TNRC6A, PDSS2, CAPN3, EBPL, AIRIM, PNLIPRP2, NAV2, STARD3NL, CHID1, RSPH9, DAAM2, PDK4, HSD17B12, POLR2H, CUL9, SEMA7A, JAML, GARIN1B, TXLNG, SAMHD1, YAP1, FRYL, HOXC4,
LNX1, MTMR9, SDK1, PIP5K1B, EFNA1, MAPK6, MICALL2, RIMS2, CAST, USP6NL, EMSY, ADGRE3, WDR90, PRKCQ, POU2F1, SLC37A2, NCSTN, KDM1A, PLA1A, AREL1, UBE2T, PLEKHH3, WDR82, LDLR, UBN2,
DNAJA2, TASOR, TTC39B, NUDT16L1, ABCF3, TLE6, OCRL, LYPD6B, ZNF497, ZCCHC7, SLC25A19, SYTL4, DLG1, B4GALNT3, UBLCP1, SPTBN5, HDLBP, PLCB2, GUF1, NCAPG, CCT2, DLG4, ZFYVE1, COL12A1, SERPINB8,
HJURP, CHD7, TPT1-AS1, PCNX1, PLPP2, TRMT2A, GABRR2, TLE3, PRR11, OSR2, SNHG5, SPNS1, SH3KBP1, ZNF213, ABCF1, TUBA4B, SP140, PAAF1, MOSPD3, CRACDL, PUM2, KCNK3, P2RX4, PRRC2B, DEF8,
NSD1, TVP23A, C14orf39, MAP2K5, MCTP2, NOPCHAP1, TFAP2C, RBM43, DNM1L, RHOC, EPS8L2, MAML2, CNGA2, FOXP2, SIRPA, CTCFL, DRC9, MRPL37, NBEAL1, ANKRD16, CENPP, BMPR2, C11orf65, RBPMS2, FHOD1,
GTF3C4, APOBEC3G, LPCAT4, PIEZO1, LRP8, RTL4, PPP1R14C, PKP2, OTC, SMARCD1, GRIK1, SZRD1, SPG21, ENO4, MTDH, TMEM123, SH3PXD2A, ATP10B, CPT1C, DEF6, ZNF549, SCFD1, PRMT1, IKBKE, FUT7,
DECR1, RECQL5, KMT2D, KATNA1, CDH23, PBRM1, ARSF, GTF3C3, TMEM181, ARC, COL3A1, SECISBP2L, SSX7, LRMDA, USP20, USP4, ZNF195, PRDM10, CCDC159, CWF19L2, CPSF1, METTL22, ZWILCH, MARCO, PDS5A,
KRT14, CYP11B1, MISP3, WDR53, TAF1C, GNB4, RASGEF1B, HAVCR1, PLCH2, ANKRD23, TNK2, SKA1, NFAT5, RANBP1, CCT7, MICB, ZDHHC18, TASP1, TGDS, FBLN1, NXF1, RILPL1, CDC123, PPM1H, DGCR6,
KDM1B, ALS2CL, CHRD, VASP, PXK, SMC2, ZFYVE9, EPB41L5, PRPF3, KAT2B, CD163L1, FOXP4, TROAP, EIF2AK2, NAV3, SHC2, ACVR1B, SRRD, PRKACA, WBP11, GPSM3, HEPACAM, GGT5, RIOK2, EMP2,
MED29, SMARCAD1, WWOX, REXO2, ATOX1, CEP295, GPX7, ZXDC, FUT8, G2E3, KAT8, MEMO1, JAK1, SLC39A9, NPAS2, SAAL1, PTBP1, PCSK5, BMF, MED15, SLC23A1, CELF5, FNDC1, TINF2, C3orf70,
GPCPD1, SLC34A1, TRIM8, TSPAN4, SLC35F6, DPP8, SULF2, TNN, CAT, MED24, MISP, NUMBL, ABCG1, EIF4A2, NISCH, CKB, EPB41, NRXN1, SMARCA4, ODR4, NDUFB4, CLASRP, TMEM106B, DYNLL2, SUGP1,
FAM8A1, GGH, GRAMD4, PRXL2A, KIDINS220, LSMEM1, CRAMP1, MFSD11, TMEM64, PPFIA1, NIPSNAP2, LLGL1, KRT222, ESRP1, CUTC, ALDH9A1, VPS29, CCBE1, NAT10, RORB, ERI3, ART3, HLA-DMB, SLC1A4, WEE1,
TRIM46, FST, MTG1, SLX4, APBA2, PTCD3, COPA, ZNF532, CD72, VCPIP1, PSMD13, RNF135, ARHGAP17, MRPL38, EPHA8, SPMIP3, PRDX4, KLHL17, GBE1, GZMM, NOXA1, MATCAP1, CELF2, PIWIL2, MYOF,
FANCE, KIF3B, FSTL4, TOP1MT, HIBADH, CDC50A, MMUT, HIGD1B, PSMC1, TCTN3, MED1, GABPA, EPHA6, GNB2, TMEM263, TAF7L, EGFL7, RELB, ARHGEF3, INCENP, LINC00466, HIKESHI, DDX18, HMGCLL1, ADAM12,
IVNS1ABP, FLCN, DTX2, PINK1, PIGB, ASB18, KRT13, ITGA4, DHRS7, CLASP2, ASPH, PLEKHO1, ACTR2, MUC1, SLC35B1, VWCE, SBNO1, TMEM62, NOP56, PLSCR2, ISOC1, UNC50, SH2D3A, PODNL1, EPHA10,
UNC93B1, ISYNA1, FBXO9, CDK19, PRELID3A, SREBF2, LINC02910, C10orf67, BCKDK, UQCRB, SPINT1, EIF3I, PRICKLE4, CD3E, FKBP8, SMAD9, SLC18A2, YME1L1, PRND, STAM, COLGALT2, PLG, ARL6IP4, COPG1, SFR1,
ASL, INTS11, DIPK1B, JARID2, LRRC28, NPL, TAS1R1, GOLGB1, CDK5R1, FYRD1, CLDND2, BTN3A2, SPIB, AFG3L2, GTF2H4, CCNH, SF3B3, OR13A1, UBE2I, FANCB, CDC73, ETV7, SSBP3, MYO1C, CEACAM3,
LRRC57, RABEP2, GSAP, MTRF1L, LTBR, METTL16, FAT4, KPNA4, TM9SF4, WNT9A, SREK1, APC, LHPP, LINC00160, SEPHS1, SSX2IP, ESPL1, SFXN4, BRSK1, ZBTB39, IL17RA, ACIN1, VIPAS39, NAALADL2, MRPL9,
MCMDC2, CHP1, COL2A1, FBXO28, SLC22A17, HLA-DQA1, FBN1, LPIN3, DHX57, HTR7, CCDC167, GSK3B, ATP11A, TANC1, DDX60, RBBP8, FBXW4, CTNNBL1, AFF3, SURF6, CACNA2D4, KLF12, LCMT1, MRPL30, CHST10,
DPY19L4, ATAT1, ATG9A, PRRG1, DOP1B, CLTC, CAPS2, SEMA6B, RIC8A, LRRFIP1, SLC47A1, FLACC1, ZNF662, RAD54B, PIWIL1, NEU1, ASB2, FGFR4, GPAT2, CWH43, CLEC4C, ARFGEF1, NIPAL4, MIS18BP1, ICE2

Disease: cervical cancer
A female reproductive organ cancer that is located in the cervix.
Identifier: DOID:4362
Synonyms: cancer of cervix; cancer of the cervix; cancer of the uterine cervix; cervix cancer; cervix cancers; cervix uteri cancer
Parent terms: is a uterine cancer; is a Uterine Cervical Neoplasms
Child terms with annotated genes: cervix carcinoma (45)
